Organism: Homo sapiens
Source: Gene Ontology annotations
Aspect: molecular function
Evidence codes: IEA electronic annotation

Genes annotated directly (1):
- UGT2B7 (UDP glucuronosyltransferase family 2 member B7): enables, IEA

GO term: sterol 3-beta-glucosyltransferase activity
Catalysis of the reaction: UDP-glucose + a sterol = UDP + an O-glucosylsterol.
Identifier: GO:0016906
Synonyms: sterol glucosyltransferase activity; sterol:UDPG glucosyltransferase activity; UDP-glucose:sterol glucosyltransferase activity; UDPG:sterol glucosyltransferase activity
Parent terms: is a UDP-glucosyltransferase activity
